# RJR 2429 dihydrochloride

Organism: Homo sapiens
Source: Probes & Drugs

Targets (8):
- CHRNA3 (cholinergic receptor nicotinic alpha 3 subunit): biochemical pActivity 6.4
- CHRNA4 (cholinergic receptor nicotinic alpha 4 subunit): biochemical pActivity 8.15
- CHRNA5 (cholinergic receptor nicotinic alpha 5 subunit): biochemical pActivity 8.76
- CHRNA6 (cholinergic receptor nicotinic alpha 6 subunit): biochemical pActivity 8.96
- CHRNA7 (cholinergic receptor nicotinic alpha 7 subunit): biochemical pActivity 7.91; cellular pActivity 7.4
- CHRNB2 (cholinergic receptor nicotinic beta 2 subunit): biochemical pActivity 8.38
- CHRNB3 (cholinergic receptor nicotinic beta 3 subunit): biochemical pActivity 8.15
- CHRNB4 (cholinergic receptor nicotinic beta 4 subunit): biochemical pActivity 8.38
